Transcription factor: Baz1a (bromodomain adjacent to zinc finger domain 1A)
Species: Mus musculus
Database: TFLink, small- and large-scale evidence

Targets (425):
2310022A10Rik 4930519P11Rik 6430550D23Rik A730071L15Rik Abcg2 Abhd16a Acaca Acad10 Acer3 Aco2 Acsf3 Acsl1 Adk Adprhl1 Afg3l1 Ahsa2 Alad Als2 Ammecr1l Anapc16 Ank1 Ap3m1 Arhgap23 Arid4a Arih2
Asah1 Ascc1 Atad2b Atg3 Atn1 Atp5f1a AU041133 Azin2 B230217C12Rik B3galt4 B9d1 Babam2 Banp Bcl9 Blcap Bmpr2 Bod1 Brap Btbd9 Bzw1 Ca7 Cant1 Canx Caprin1 Ccdc127
Ccdc92 Ccz1 Cdin1 Cep44 Cep95 Cercam Cers6 Cfap298 Cherp Clcn7 Cltc Cndp2 Cnot8 Cog4 Copg2 Cops6 Coq4 Cox18 Coxfa4 Cpsf3 Ctnnb1 Ctnnd1 Cul7 Cwc27 Cyb5r1
Cyp27a1 Cyp51 Cyth2 D930048N14Rik Dap Dcaf7 Dcph1 Dctn6 Ddx18 Ddx24 Dedd Derl2 Dimt1 Dnajb11 Drg1 Dus1l Dux Duxf3 Duxf4 Dync1i2 Dynlt1 Dyrk3 E2f3 Eci1 Ecscr
Eefsec Eif2ak1 Eif2b2 Elac2 Emsy Endov Ep400 Epb41l4a Epn1 Eral1 Ercc8 Ergic3 Erich2 Ermp1 Etfbkmt Ezh2 Faf1 Fam133b Fam76b Fanci Fancl Fastkd2 Fbrsl1 Fbxl20 Fdxacb1
Fgfr1op2 Fnbp1 Fntb Frmd4b Fscn1 Gale Galk2 Galnt10 Ganc Gar1 Gda Gm10715 Gm10717 Gm10718 Gm10719 Gm10720 Gm10722 Gm11168 Gm13889 Gm17174 Gm17535 Gm20449 Gm21738 Gm42878 Gm7008
Gm9996 Gng2 Golga7 Gpalpp1 Gpbp1l1 Grhl2 Grk4 Gspt1 H1f4 H2bc4 H3-3a H4c1 Hars1 Hars2 Hcn3 Hdlbp Heatr5b Heatr6 Hectd2 Hecw2 Hfm1 Hnrnpa2b1 Hnrnph3 Hnrnpm Hsp90aa1
Hspa1b Hspb3 Hspb6 Ifrd1 Ighv1-67 Impa2 Inca1 Ints13 Ireb2 Itgb1bp1 Jmjd6 Kat14 Kctd13 Kif1c Kif24 Kif3a Klhl10 Klhl6 Kmt5a Lcmt2 Limk2 Llph Lmln Lrrc3 Lypd6
Lyrm2 Man1a2 Mapda Mapkapk5 Mapkbp1 Matr3 Mau2 Mdh1b Med13 Mesd Mettl23 Mgst3 Mis12 Mitd1 Mlh3 Mmab Mob1a Mphosph10 Mphosph9 Mrpl30 Mrpl42 Mrpl43 Mrpl44 Mrpl48 Mrps22
Mrps23 Msh2 Mtco2 Mtln Mtnd1 Mtnd5 Mtus1 Mvk Myh10 Myo19 N4bp3 Nadk2 Nae1 Napepld Narf Ndufc2 Nfu1 Nipsnap3b Nln Nmt2 Nob1 Nop14 Nploc4 Nsun2 Nt5c3b
Nudt2 Nufip1 Nxf1 Ociad1 Ofd1 Ogdh Ogfr Ogg1 Ormdl2 Pafah2 Parp4 Paxip1 Pbld1 Pbld2 Pcnx4 Pctp Pde4d Pemt Perp Pes1 Pet117 Pex3 Pgap1 Phf14 Phf5a
Phyhipl Pigg Pigw Pik3c2b Pkib Pld3 Plk2 Polr1f Polr2a Ppa1 Ppdpf Ppp1cb Ppp4r3b Prdx1 Prkca Proser3 Prr11 Psen1 Psmc3ip Psmd12 Ptchd4 Qser1 Rab37 Rb1cc1 Rbks
Rbm48 Relb Rfc4 Rfc5 Rhot1 Rmnd1 Rnf111 Rnf24 Rnpc3 Rpf1 Rpl21 Rpl3 Rprd2 Rps18 Rps6ka5 Rps7 Rptor Rsbn1l Rtn4 Ryk Sdha Sec11a Sec31a Septin2 Sf3b3
Sf3b6 Sfi1 Sh2b3 Sh3bgr Sh3gl2 Sh3gl3 Shprh Skp1 Slc22a15 Slc25a38 Slc35a5 Slc39a11 Slc50a1 Slc9a3 Smarcal1 Smg8 Smim12 Smim14 Smn1 Snrpa1 Snx15 Snx3 Socs2 Sp3 Spata2
Spata31e2 Specc1 Spg11 Srd5a1 Srek1ip1 Srp68 Srrm2 Ssbp1 Ssh2 Stam2 Sucla2 Sugp1 Tars2 Tbc1d32 Tbccd1 Tdrkh Terf2 Thg1l Thoc1 Tigd3 Timeless Timm21 Tlcd3a Tm2d3 Tm9sf2
Tmem179 Tmem222 Tmem223 Tmem87a Tmem94 Tmx2 Trappc2 Trim54 Trip12 Trip4 Trub2 Tsga10 Tssk3 Tubg2 Twnk U2surp Uba2 Ube2w Ubr3 Ubtd2 Upf2 Usp21 Usp32 Usp34 Vps52
Vti1b Wdfy1 Wdr43 Wdtc1 Wif1 Wtap Xpot Ydjc Yipf2 Ypel2 Zbtb18 Zcchc4 Zfp11 Zfp174 Zfp24 Zfp341 Zfp345 Zfp354b Zfp407 Zfp664 Zfp850 Zfp988 Zfp989 Zfyve27 Zpbp2
